Organism: Mus musculus (genes given as human orthologs)
Source: Harmonizome dataset Allen Brain Atlas Adult Mouse Brain Tissue Gene Expression Profiles
Set type: tissue
Association: gene-tissue associations by differential expression of gene across tissues
Measurement: gene expression by in situ hybridization

High expression (1095):
SNORC, SHANK2, CCDC18, VPS50, MTX1, ARL6IP5, FPGT, PCDHB4, ABRACL, DIAPH3, POLI, WHR1, TSGA10IP, IL40, RPAP3, ATXN2, ORMDL2, GDF6, GPR146, RAD51C, RAPGEF1, TNFRSF18, ADAM15, MRPL53, PPME1,
KRT77, TMEM14A, USP30, HMGCR, SPATS2L, TCF21, HOXC12, TRIM47, HOXA6, SPTAN1, ZFAND1, RAB17, PROCR, PRPS1L1, DYNC2I1, QTMAN, ARHGAP30, RANBP3, ZGPAT, ABCB7, ARIH2, IFT70B, SYPL2, C11orf68, CAPRIN2,
TG, PAK5, RGMB, GAPVD1, RDM1, JDP2, TMEM45A, OBP2B, SMTNL1, DNASE1L2, PLEKHA4, DDX46, LMTK2, TEP1, ARL16, MRPS34, SPAG5, BMF, MDH1, PPP1R37, CLDN23, SLC26A9, STAP1, FOXC1, DPP3,
KCNH3, CYB5D1, EIF4EBP1, BRF2, TGM4, POLR2G, E2F8, PGBDF, STARD8, UBTF, NUDT3, POP1, CDK17, SLC16A13, DACT2, EIF4A1, INPP5D, RHPN2, MLIP, MYH3, CTU1, PCDHA6, EPOR, MRPL40, DHRS7C,
DMTN, SORL1, TADA1, PREX1, CDH19, UPF3A, CHRM3, ELP6, GABRA1, ZNF569, DHH, CREBBP, UNC50, MYL2, CDCA8, MAGI3, TRUB2, PRICKLE1, ATG9A, KATNAL1, TMEM42, NRN1L, TIMMDC1, FSCN1, TTC13,
OPN1SW, MYLK3, ZNF180, TMEM167B, NECTIN3, DLGAP1, ATF7IP2, ANGEL1, UXS1, CACNG2, SH2B2, PCID2, KCNB1, TMEM132D, AMDHD1, SELENOW, LOC101928761, PANK1, RBM5, COMMD3, NOC4L, GLT8D2, ACVR1C, DPP8, UBE2G1,
CYRIB, CEBPE, PIR, FLOT1, MELK, EFNA5, CAMTA2, SPAG9, UBE2B, TAPT1, MICAL3, CHMP7, EIF3C, EGLN1, RPL27, WASHC5, DNAJC28, NCAPG, TUSC1, IGFBP6, GPA33, SYT1, RAB7A, APBA2, OOSP2,
IMP3, ACYP1, MRPS17, ANK3, CFAP36, CNOT7, TRIM54, TBC1D16, UBA1, CXCR3, SEC11A, ADAT1, MAN1A2, OLFM2, KCNK15, UNC45A, LRRC57, TMEM215, RASSF3, FOXG1, ACRV1, RAD54L2, SEC13, BPIFA2, SLC35D3,
METTL25B, PCSK2, H1-6, ROBO3, GNRHR, NOL4, ACER3, SETD2, ZBTB45, OR4C45, SAFB, DNAJB5, BIRC6, PSMB10, OPCML, DHX38, TBC1D22B, LYRM1, SDHAF3, TPR, HACD2, ADRB1, HORMAD2, TTBK1, EIF2B1,
MPZ, TTYH1, NT5C, FMR1, AMD1, GNL2, LIPG, QRICH1, TBC1D30, PADI3, MBOAT2, CDK19, ARCN1, ARFGAP2, STAT4, ARPP19, SPRYD7, ZNF143, ZDHHC8, USP51, GPAM, NCAPH, ABRAXAS1, ABHD14A, DCAF5,
DMXL2, LRRC41, DPH1, SPP2, SPPL2C, UBL4A, SCFD2, NUFIP2, MMP20, CHMP4C, ARNT2, RSL24D1, ATXN3, NME7, C2CD4A, EEF2KMT, LRG1, JSRP1, SOAT2, INTS15, ARHGEF25, ZC4H2, ZMYND8, CCL21, KDM2A,
STAM, NCKAP1L, DLG1, GSG1L, SRPK2, ANKRD42, HPGDS, DPEP3, PSMB3, RAC3, SYTL2, PGS1, KRT35, STAMBP, CLPS, TMPRSS11E, C5orf34, CKAP5, THUMPD2, RAPH1, NSD1, JAK2, TSPAN14, HNRNPU, TGFBR3,
TCF20, SHB, CEP20, LRRC4C, PISD, CABIN1, RAB3GAP2, WDR83, ACVR1B, EVC, CHCT1, KLRG2, VPS26C, PPP3CA, FBXW9, DCTN6, MEI4, CCIN, SEC23IP, TIPE2, MSRB1, SLC27A5, FST, PLA2G4E, STAC2,
RBSN, PGK2, FXYD4, MYOM3, RFLNB, RRAGD, IKZF5, PACSIN1, EIF4A2, PDXP, CAPN5, RAB6A, LOC100129520, SEPHS2, MTFR1L, RAI1, UTP25, POLH, GTSF1L, EXOC3L4, HHIPL1, TUSC2, RAB1A, CDC27, NOP2,
UBTD2, DYM, WASF2, ZSWIM4, PSD, SV2B, CASC3, LCLAT1, ASGR2, CAMSAP2, CEP57L1, CCDC92, GEMIN6, APBB1, AMMECR1L, FOXO3, HECW2, ERCC6L2, PLA2G2E, METTL6, C2CD3, ZNF471, ENPP2, PPAT, MMGT1,
ZNF416, TTLL11, USP7, MAPK4, FBXL7, GATAD2B, FADD, ACOT9, STARD3, IL17RA, ARHGAP45, SPRED1, UBR3, DTX4, KLHL41, URI1, GIT1, RBM7, PADI4, PDSS1, DYNC1H1, TPGS1, CKMT2, PTF1A, ZC3H18,
LIPN, FSTL4, FHIP2B, BMP1, SRSF6, ZNF597, DCLRE1A, UBAP1, MAP7D3, UBE4B, TBC1D10A, HKDC1, PAPOLG, KCNMB2, CCDC166, SNIP1, SPRY2, FKBP7, SLC10A1, SH3RF3, TRA2A, FZD3, ZNF281, RILPL2, IRF2BPL,
LINGO2, CD207, ATP1A1, NLN, IRF2, CLEC18B, CGGBP1, KLHL28, FZD9, TMEM82, CES4A, PLXNA2, KRIT1, OSGEP, AP4S1, GPR158, ZNF771, ACAP1, PITPNM2, UBE2C, STOML3, HPS6, DARS2, BAG5, GCAT,
GPR119, NAPA, CWC27, AGAP2, ATP8B2, VGLL3, SULT2B1, CDK13, BMPR2, MRFAP1, KNTC1, ITGAV, YTHDF1, SEPTIN6, GPR87, RNF214, POMGNT1, COA8, SLC9A9, GMPPA, TENT4A, SMG7, LSR, MYO18A, LINGO1,
VPS45, GNA12, DPP10, EXTL1, OLFM1, ZNF567, PIK3R6, WEE1, TNRC18, LPAR2, SHISA5, C15orf40, SIPA1L1, VAX1, PCDHGB3, TLR1, PDZRN3, SLC30A1, SHROOM2, TBL1XR1, WDR48, RNF146, NPY, CRYGD, TRIM11,
OVOS2P, PTER, CDC26, GADD45B, ATOH8, ZNF22, KCNS2, KLHL10, UGT1A1, VGF, POLR1G, RASAL2, ANKRD53, WNT10A, TICAM2, PGBD5, SEMA3G, RAB11FIP2, FKBP15, ABL1, DHX16, HOXD12, MRPS18C, FAM228A, TPPP,
ARFGEF3, IGFN1, MMP19, ZSCAN5B, GNL1, CCDC59, R3HDM2, H3C15, TMC5, TLNRD1, ID2, PARP6, ADORA2B, TMEM220, FGF9, GOPC, MAB21L4, HERC2, ZNF12, BCLAF1, BBLN, DUSP18, ZFAND3, MAD2L2, CACNB1,
RNF114, PAK6, KIF22, SIDT1, SLX4, SAE1, SACK1A, DGKI, DEUP1, EIF1AD, GLOD4, AICDA, HAUS3, MPRIP, FAM131B, ZNF282, NLRP4, PGAP6, CDK8, NME6, STK25, POLDIP2, TTC23, WDR82, POLR3G,
FMO3, RORB, LPXN, SNX15, ELOA, SLC50A1, TMEM222, ACSM3, MGAT2, EPHX4, TTPA, EGFL6, FCSK, NUDT16L1, NUDT17, PSMG3, GLMN, RANBP9, ACP3, EIF2AK2, PTPN20, RGS4, SYT8, C9orf85, P3H2,
HIRA, PRKCB, TMEM88, ZNF239, SNW1, ELAPOR1, GRIA3, UQCC2, APBA3, ACAP2, LZTS3, CHRM1, DNAJC14, TADA3, MED14, ZNF148, SCO1, SACK1G, SLC30A4, DMRT2, METTL3, ARHGAP20, RSPH4A, CHKA, PAK1,
MRI1, ULBP1, CEBPD, MRPL38, TIRAP, BOD1, PLXND1, CXCL17, IL17A, MYH4, DLGAP3, MTMR3, SLC30A3, ARID4A, GOLGA7B, TPI1, COG4, MBD1, ITPA, COQ9, PDS5A, TRIM2, CLMP, EPB41L2, FOXH1,
CSTF1, ZFAND4, VPS13C, UPB1, DSG1, SUMO2, TMEM11, MRPL33, CUL9, PEX13, TWNK, PLA2G4B, GIPC1, TBXA2R, CD3G, AOC3, MDGA1, OIP5, R3HDM1, ICA1, CYLD, NMI, TREML2, NCEH1, ENC1,
TLX3, SEC61A1, KCNK6, SLC4A11, UNC119B, KCNV1, ZSCAN30, ASTE1, TCEAL9, TMEM196, SCGB3A2, RB1, ITIH4, NOB1, RGS20, KRT79, ZDHHC18, APOBEC4, TSEN34, HAAO, FBXL14, NUP188, OXCT1, GLYCTK, ADAMDEC1,
CRACR2B, SDR42E1, DNAJC21, SEL1L3, AP4E1, NMD3, IGFBP4, VPS37D, STK38, TRAK2, FHOD3, RHOB, SMAD3, DNASE1L1, SUSD4, IQUB, CHRNG, POFUT3, FGF8, CRYBB1, GP9, BORCS6, ACIN1, FBXO34, ZDHHC16,
ETV2, IL13, BAIAP2L2, DR1, MYF6, NGEF, MTPN, SERBP1, PDK1, LRWD1, ARRDC2, AFG2A, CA11, U2AF2, BNIP5, STEEP1, GGA1, ABCD2, ATP13A1, GTF2A1L, KLHDC1, SUPV3L1, FRMD6, RAD51D, CD72,
HMX2, PBK, WDR26, NR4A1, AIFM1, TOR1AIP2, RPP25, PDP1, SNX9, OVGP1, SLC39A10, TAF3, CALHM2, RRM2B, BRINP1, HYKK, MRTFA, CCDC9, KIZ, TRIM65, POLL, SINHCAF, RBM3, H2BC18, SEPTIN1,
EGR2, HPGD, PMPCA, PLPP2, RXYLT1, PRRC1, TMEM38A, SNUPN, GCA, ABHD6, SCYL2, MED25, KLK5, LTB4R, PLD4, OR52B2, NUDT13, TPD52L2, TNFRSF13C, DENND4A, TDP1, OXNAD1, UGT2B10, IER5L, CCDC33,
SH3BGRL3, GPR15, LSM6, PIN4, TECPR2, ZNF507, CCL20, DEPDC1, SKAP2, CPS1, ZNF76, BCOR, POFUT4, CDK11A, HES5, FRS2, CATSPERZ, NFATC4, GABBR2, EXT2, BLOC1S3, PIK3R1, BRD7, GPER1, CFAP91,
KCNA6, HERC3, TATDN3, EGF, ZDHHC19, NAXE, INSR, BRF1, GOLGA2, SELENOK, EXOC1, SPIC, SFMBT2, ATP2A2, PNLIPRP2, EGR1, PAM, ATP6V1B1, RAD1, KLHL30, XPO5, DPP9, BORCS5, RBP2, SFXN3,
TMEM69, GRB14, TCP11X2, PTGIR, MANSC4, STIM2, LGALSL, FCMR, RRP9, DLX4, RBM46, FXN, ZNF646, PDE8B, ASH1L, SULT6B1, IGFBP1, JAGN1, LARP4B, PTPN2, CD8A, TRIAP1, ZNF287, CSRNP3, TRAPPC11,
NLRP3, IL1RAPL1, C11orf87, TAB2, TMED9, CDCA3, PTEN, SHLD2, TMEM52, IFFO2, GNB1, MAP4K1, TAGAP, FCHO1, SGF29, BSN, DNAJC4, TAMM41, ST3GAL5, FLAD1, MTG2, RNF169, E2F1, DCPS, GGA2,
EVC2, CACNA2D3, RPA3, RTL6, AKAP7, SLC46A3, ICAM2, MET, RASGEF1B, NDRG3, CSNK2A1, PIM1, ASPHD2, FXYD7, PRM3, SAMD8, SMARCC1, GK, TAOK1, SLITRK5, ATP6V0D2, DPPA2, ATAD5, KIAA1549L, CTDSPL2,
SELENOS, SLC2A12, PPFIA2, GGT7, TBP, HSCB, TFCP2L1, FBXW11, EXD2, SQOR, PRSS33, LRRN4, CDK2AP2, USP31, IBSP, KLF12, TUBGCP6, DSN1, PPP2R5E, SMIM7, CSNK1G1, HOXA7, RUNDC1, IFNA4, LRRC73,
LRIG3, EXOSC10, TNFAIP6, THNSL1, ZDHHC14, ZNF25, PTRH1, MIDN, CCDC71L, DLL4, FHIT, PRR14, ZFYVE26, RLN3, RMI1, KIAA0319, NANOS1, ANXA11, SCUBE2, FMC1, IDO2, LTK, RNF38, GRAMD1B, B4GALT2,
TSN, KIF20A, CHAC2, MPIG6B, RNF126, PUSL1, BTBD10, ABHD17A, TSPAN11, TAGLN3, NEIL3, MMP23B, MAP9, SLC30A10, GBP4, TEX26, YWHAH, UGT1A4, NOPCHAP1, SNX2, ATF7IP, LDHA, PKNOX2, PPP4R2, RNASE13,
NDUFAF3, KDM4B, ASPRV1, SYNPO, DEFB116, BCL2L11, POP5, DERL2, FANCD2OS, SULT1B1, KRT12, CYP46A1, GSC2, LARGE1, TMED6, NUMB, AGXT, COL13A1, MINDY3, FAM171A1, AP1S3, CAMK1G, CCDC88A, TMEM86A, ZFP90,
CRISPLD1, SLC9A5, PIK3C2G, CBR3, CSTA, TSPYL5, MITD1, ZNF558, VGLL4, MOCS3, TSLIG2, MAN2A1, RBM11, SHMT2, SMPD4, TMEM263, NUP85, SF3B3, SLC17A5, LIN7A, PDE7A, HSPBP1, TSNAX, FBXO41, NAP1L3,
RBM48, CADM2, RGS13, MRPL48, UNC13A, MICAL1, SLC34A3, HNRNPL, MTHFD1L, AKT1S1, CATSPERD, RPL21, TTC5, BTBD8, ASF1A, RSPO3, ACBD5, IQCJ, CTDNEP1, PIGH, DNAJC5B, NLGN1, ADAM33, SAG, NRL,
LRP12, SPATA2L, EID2, ESPNL, EPS8L2, MAFB, PRAG1, ARF3, MED22, MCHR1, RPE, DCTN5, KPNA3, RGCC, CYP3A7, IL18, ZDHHC2, BHLHE23, MAPK11, XAB2

Low expression (505):
KRT25, NPR1, PLCD1, AHSG, AKR1D1, CASQ1, PHACTR2, SNX20, COL6A6, ART5, TAS2R7, VSTM4, CA13, PLAC8, TMEM150C, TLN1, FBXL13, QKI, RINL, LATS1, ZDHHC3, TMEM236, SLC17A6, CEP128, BPIFA1,
CCDC81, RFTN1, STK4, C4orf36, ANKUB1, APLP1, ADAM28, BPI, SPEM2, YTHDF2, LRRC42, LY6G5B, NFATC2IP, ERMAP, TRPM3, KNDC1, TULP4, PRKAR2A, MS4A3, SMOC1, DQX1, GALNT1, ALKBH8, TMEM63A, LIMA1,
LYPD4, FAM20C, RFK, CHST2, PIGP, SPO11, COL4A5, KLRB1, NDUFAF2, ZNF667, GAL, TUBA3E, MPDU1, SHH, CGNL1, ALKBH3, PRKAR1A, VPS35L, HOPX, STK32A, BRCA1, RPS12, RASSF2, SLA, KIAA0930,
SPOCK2, CLEC1A, ATP6AP2, IGF2, SMAD7, CFDP1, FBXO5, MIPOL1, CDS2, STEAP4, CRYGB, RPS27A, ABAT, PCSK6, ELAVL3, EDEM1, PRRC2C, NDRG1, ZHX3, COPB2, TMIGD1, CCT4, ATIC, RALGDS, AAAS,
EIF2B4, ATF3, TSPAN4, CLCN3, EMC9, TMEM9, RHOG, HMGCS2, BTBD16, EPS15, UMOD, NACA, SCARB1, TNK1, GPR62, SLC6A9, HS6ST2, UBN2, RPN2, CMTM5, CLK1, NMB, CNN3, NCS1, PLCB3,
FLNA, TSHZ2, HTR2C, NIPSNAP3A, CDH2, SSBP1, CD99L2, CNPY1, BORA, HEATR5B, TTC39A, NTNG1, TRAP1, ARRDC3, CCNK, FA2H, GADD45G, TBCD, CALML5, TMCO4, RPL28, TCF7L2, FRMD4B, OR4C3, SPZ1,
LRRN4CL, ADCY5, OVCH2, IQCF1, ADPRH, ATP2B3, DCN, ISOC1, LGALS8, ATP11A, CISD2, CD81, PLEKHH1, MOSPD1, CACFD1, STAT3, PSTPIP1, ZBTB20, EHD4, RAF1, FADS1, ZNF618, GAREM2, ADAMTS5, CHERP,
MDC1, GORASP2, TMEM242, NDUFA9, RC3H1, ZSWIM2, AP3S2, KLHL32, MBP, C19orf81, MARS1, NPBWR1, ARL2, CDK5RAP1, TBKBP1, EEA1, SRXN1, PHRF1, VDAC3, TOP1MT, C19orf38, MAGED1, SEMA6A, BZW1, SOS2,
FLYWCH1, NCAM1, SEMA6D, HAGHL, MARF1, SERPINB1, EIF4G2, PPCS, ABCD4, MED19, LRRC63, GDF11, ABHD4, TCEA3, RSPH6A, NAPRT, ZBED5, CEP295NL, LMO1, FOLR2, RORC, PACS2, SLC25A11, PDXK, ALDH1A2,
MALL, HDAC11, GUCY2D, DNMT3B, PCDHB1, CAPS2, DNAJC17, LETMD1, IGFBP3, LRRC72, SBF1, KLKB1, LYPD3, RNF151, GREM1, SLFN5, SH2D1B, ANKRD60, ZC3H8, CA14, IQCH, TMPO, GLB1L3, KIF2A, AP5B1,
CHID1, LIMK2, MCM8, RPL17, SELENOP, WSCD1, OAZ2, UBE2L3, PITPNM1, SERINC1, CLDN1, TIMP1, BTNL9, WSB1, TTC9C, CA2, TSPAN6, OCEL1, SLC16A9, CSN2, ZBTB41, DENND5A, FAIM2, TTC1, NOC3L,
ADI1, KLHL34, GPR45, NR2E3, SLC16A10, SLC38A4, VPS4A, TIMM9, RRAGC, AURKAIP1, ITSN1, FGD6, CTSV, CNTLN, ITGB1BP1, DAPL1, SIT1, XRCC3, INSIG1, GTF3C1, MTCL3, ST3GAL1, TARS2, PLK3, ARHGEF10,
VSX2, MGARP, WWTR1, MATN3, LLGL2, PDZK1, CHRNB1, LPAR1, ZNF219, DNAH8, CLK2, C1QL2, GNPDA2, ZNF518A, KHK, NRSN2, MAF1, CBX3, CDHR4, WDR1, GALNT17, PTRH2, HNRNPH1, CLPTM1, A4GNT,
DPYSL3, IKBKB, HDHD2, CLPTM1L, FGFR1, BBS10, PNKD, CRAT, TSPYL4, WFDC5, TMEM54, GPR139, CCDC6, SHC1, MAGED2, PTDSS2, CERCAM, GALR1, HSPA14, SMS, MGAT4C, CLVS2, TNFSF13B, DGKA, NIPAL4,
TSPAN33, C16orf95, BAZ2B, FASTK, LRBA, NDE1, APOA1, CCDC106, SPON1, QRFP, VAMP3, NRSN1, MAP1B, RPL30, PRLHR, SLC38A7, WDR86, GPR19, PLP1, CHRNB2, DDC, THSD7B, NR1I2, TRPV6, HSPA4L,
CANX, PAIP2B, YIF1A, PIP5KL1, NUP54, GMPS, SLC31A1, PPP1R13B, FASTKD4, DES, GAS6, SCN11A, MAP2K6, CCNH, BCL2L1, GSX2, ATP6V0B, PBX1, ABLIM2, XPC, TMUB2, LOC730159, NUS1, CARHSP1, CBLN3,
PLEKHM1, ERCC4, PELO, MED9, CRYBG2, CLEC16A, NGFR, CDC50A, GLTP, TUBAL3, GPHN, ORAI1, SLC25A22, SEMA3D, RADIL, ENDOD1, ZNF420, IDH2, AKT1, ARPC5L, TMEM163, PLEKHA3, PPIL6, JUP, APEH,
CMC2, S100A16, SCAND1, GJC3, FHDC1, PELP1, PTPN9, HNRNPH3, OR10A2, GDF2, CAMSAP1, BCAT1, SDAD1, CAPZA1, IGDCC4, GRIK2, PCF11, WNT3A, ICE2, PLEKHF2, IL6, SHCBP1L, BATF, CELF4, GPR37,
CCN2, GARS1, GNAT1, VTA1, SLC34A1, ATP5F1A, VTN, C11orf96, AGPAT5, SPMIP9, COPE, USP53, PPM1N, KIF5B, NDUFV1, IL21, TMEM247, FBXL4, TREX2, UCKL1, ACSL5, IKZF1, IL17RB, MRPL37, LGALS9B,
HPF1, EPHB1, WTIP, RASGRP3, COL24A1, FAM120B, SLC13A3, METTL2A, SLCO3A1, UBE2A, ATP6V0A4, RBM4, CBLC, NIPSNAP1, CCM2, DNAJC9, CDH24, PIAS2, VAT1L, CALB2, ITIH3, LILRB3, NFYC, GOT2, ITGA2B,
FMN1, C1orf53, MID2, SLC25A18, COL16A1

Gene list: Primary somatosensory area, lower limb, layer 4
